Organism: Homo sapiens
Source: Enrichr library GO Biological Process 2026
Set type: genes annotated to a Gene Ontology biological process
Resource: http://www.geneontology.org/

Genes (65):
- AMIGO1 (adhesion molecule with Ig like domain 1)
- CAPRIN1 (cell cycle associated protein 1)
- CAPRIN2 (caprin family member 2)
- CDKL3 (cyclin dependent kinase like 3)
- CDKL5 (cyclin dependent kinase like 5)
- CHODL (chondrolectin)
- CTNNB1 (catenin beta 1)
- CUL7 (cullin 7)
- CUX1 (cut like homeobox 1)
- CUX2 (cut like homeobox 2)
- CX3CL1 (C-X3-C motif chemokine ligand 1)
- CX3CR1 (C-X3-C motif chemokine receptor 1)
- DCT (dopachrome tautomerase)
- DISC1 (DISC1 scaffold protein)
- DRD2 (dopamine receptor D2)
- FBXW8 (F-box and WD repeat domain containing 8)
- FMR1 (fragile X messenger ribonucleoprotein 1)
- FXR1 (FMR1 autosomal homolog 1)
- FXR2 (FMR1 autosomal homolog 2)
- FZD3 (frizzled class receptor 3)
- GPER1 (G protein-coupled estrogen receptor 1)
- GPRASP3 (G protein-coupled receptor associated sorting protein family member 3)
- IFNG (interferon gamma)
- KDM1A (lysine demethylase 1A)
- KHDC3L (KH domain containing 3 like, subcortical maternal complex member)
- LIG4 (DNA ligase 4)
- LRP2 (LDL receptor related protein 2)
- MAP6 (microtubule associated protein 6)
- METRN (meteorin, glial cell differentiation regulator)
- MME (membrane metalloendopeptidase)
- NAP1L1 (nucleosome assembly protein 1 like 1)
- NEURL1 (neuralized E3 ubiquitin protein ligase 1)
- NPTN (neuroplastin)
- NRDC (nardilysin convertase)
- NTRK2 (neurotrophic receptor tyrosine kinase 2)
- NUMB (NUMB endocytic adaptor protein)
- NUMBL (NUMB like endocytic adaptor protein)
- OBSL1 (obscurin like cytoskeletal adaptor 1)
- OPRM1 (opioid receptor mu 1)
- PLXNB1 (plexin B1)
- PLXNB2 (plexin B2)
- PLXNB3 (plexin B3)
- PLXNC1 (plexin C1)
- PLXND1 (plexin D1)
- RASSF10 (Ras association domain family member 10)
- RGS14 (regulator of G protein signaling 14)
- ROBO1 (roundabout guidance receptor 1)
- ROBO2 (roundabout guidance receptor 2)
- SERPINF1 (serpin family F member 1)
- SHANK3 (SH3 and multiple ankyrin repeat domains 3)
- SKIL (SKI like proto-oncogene)
- SLIT2 (slit guidance ligand 2)
- SLITRK1 (SLIT and NTRK like family member 1)
- SMARCD3 (SWI/SNF related BAF chromatin remodeling complex subunit D3)
- SNW1 (SNW domain containing 1)
- SOX11 (SRY-box transcription factor 11)
- SOX8 (SRY-box transcription factor 8)
- SPEN (spen family transcriptional repressor)
- SS18L1 (SS18L1 subunit of BAF chromatin remodeling complex)
- TGM2 (transglutaminase 2)
- TIAM1 (TIAM Rac1 associated GEF 1)
- TIAM2 (TIAM Rac1 associated GEF 2)
- TRIM32 (tripartite motif containing 32)
- VEGFA (vascular endothelial growth factor A)
- ZNF335 (zinc finger protein 335)

Set: Positive Regulation of Neurogenesis (GO:0050769)
